# cell membrane organization biogenesis variant WBPhenotype:0001982

Organism: Caenorhabditis elegans
Source: WormEnrichr library Phenotypes WormBase 2018
Set type: genes associated with a phenotype

Genes (324):
21ur-15248 acs-1 act-4 act-5 air-1 ani-2 apb-1 apc-11 aps-1 arf-1 arf-5 atad-3 atln-1 atp-1 atp-2 atp-3 atp-4 atx-2 bath-44 C01B9.1 C02F5.12 C11E4.6 C36A4.4 C37C3.2 C47G2.3
C56A3.8 cbd-1 cbp-1 ccf-1 ccm-3 cct-1 cct-2 cct-4 cct-5 cct-6 cct-7 cct-8 cdc-25.1 cdc-26 cdk-1 ceh-43 cgh-1 chs-1 chs-2 cogc-2 col-131 copa-1 copb-1 copb-2 copd-1
copg-1 copz-1 csn-6 cwf-19L2 cyb-1 cyb-3 cyc-2.1 cyk-4 czw-1 dars-1 dhc-3 dut-1 dyn-1 E03H4.8 ect-2 eef-1A.1 eef-2 efr-3 egg-4 egg-5 eif-1 eif-2beta eif-3.B eif-3.D emb-9
erh-2 etr-1 evl-20 exos-9 F01G10.9 F10E7.3 F15D3.4 F21D12.2 F21D5.7 F23H11.2 F26C11.3 F29G6.1 F32D8.13 F32D8.5 F37C12.14 F38A1.8 F45G2.8 F46A8.3 F49C12.12 F55B11.2 fars-1 fasn-1 fbxa-215 fdps-1 gap-2
gbf-1 gck-1 gfat-1 gfat-2 ggtb-1 gld-1 gld-2 gld-3 gna-2 hel-1 his-47 his-57 his-61 his-65 his-68 hmgr-1 hmgs-1 hrg-2 hrpr-1 hsp-1 hsp-4 hsp-90 ifet-1 iff-1 imb-3
ins-17 ints-4 inx-14 inx-8 inx-9 itr-1 K06B9.2 kdp-1 kin-18 kin-19 lam-2 lars-1 let-60 let-711 let-754 let-767 lin-3 lin-41 lin-45 lpd-5 lpd-7 lpin-1 mdt-15 mek-2 mfsd-13.2
mpk-1 mrg-1 mrps-10 mup-2 ned-8 nhr-23 nkb-1 nmt-1 nmy-2 noah-2 noca-1 npp-10 npp-7 nsf-1 nspb-1 nspb-2 nspb-3 nspb-4 nspb-5 nud-1 oops-1 orai-1 osgn-1 ostb-1 paa-1
pab-1 par-2 pas-3 pas-6 pat-10 pat-3 pat-4 pbs-1 pbs-4 pbs-5 pbs-6 pdha-1 perm-2 perm-3 perm-4 perm-5 pes-8 pigb-1 pitp-1 plc-1 plc-3 plrg-1 pnk-1 pod-1 pop-1
ppk-1 pqn-80 puf-3 R09E10.6 R186.3 R186.8 rab-1 rab-11.1 ral-1 ran-1 rbx-1 rga-3 rho-1 ribo-1 rig-6 rike-1 rme-2 rme-8 rnr-2 rog-1 rpc-2 rpl-11.1 rpl-18 rpl-18A rpl-19
rpl-21 rpl-23A.2 rpl-24 rpl-3 rpl-30 rpl-35 rpl-36A rpl-4 rpl-6 rpl-7 rplp-0 rpn-1 rpn-2 rpn-3 rpn-6.1 rpn-7 rps-10 rps-14 rps-26 rps-5 rps-6 rps-7 rps-9 rpt-1 rpt-3
sar-1 sec-12 sec-23 sec-24.1 sec-5 sec-61.A sftb-1 skp-1 slx-1 sly-1 smgl-1 smk-1 sna-3 snap-1 snap-29 snr-1 snr-4 snr-5 snr-6 spcs-1 spcs-2 spcs-3 spk-1 srpa-68 srz-23
stt-3 syf-3 syx-18 syx-4 szy-4 tads-1 tag-335 tat-5 tba-1 tbg-1 tfg-1 thoc-2 timm-23 tkr-3 tln-1 tomm-40 tost-1 tpst-2 trcs-1 trcs-2 trpp-3 ttr-14 txdc-9 uba-1 ubq-1
ubq-2 ucr-1 ule-1 unc-45 use-1 vab-15 vha-1 vha-10 vha-11 vha-13 vha-14 vha-16 vha-17 vha-19 vha-2 vha-4 vha-8 vha-9 vtip-1 wee-1.3 Y54F10AR.1 Y54G2A.15 ykt-6 ZC247.1
